Organism: Homo sapiens
Source: Harmonizome dataset DisGeNET Gene-Disease Associations
Set type: disease
Association: gene-disease associations curated from genetic association studies
Measurement: genetic association by data aggregation from genome-wide association and other genetic association studies

Genes (9):
- BRCA2 (BRCA2 DNA repair associated)
- CYP1A2 (cytochrome P450 family 1 subfamily A member 2)
- CYP2B6 (cytochrome P450 family 2 subfamily B member 6)
- CYP51A1 (cytochrome P450 family 51 subfamily A member 1)
- DECR1 (2,4-dienoyl-CoA reductase 1)
- FANCD2 (FA complementation group D2)
- FGFR2 (fibroblast growth factor receptor 2)
- POR (cytochrome p450 oxidoreductase)
- PSEN1 (presenilin 1)

Set: Antley-Bixler Syndrome, Autosomal Dominant
Link: https://www.disgenet.org/browser/0/1/0/C2936791
